Organism: Xenopus tropicalis
Source: Alliance of Genome Resources disease annotations
Evidence codes: IEA electronic annotation

Associated genes (1):
- sdhaf2 (succinate dehydrogenase complex assembly factor 2): implicated via orthology, IEA based on SDHAF2 (Hsa)

Disease: pheochromocytoma/paraganglioma syndrome 2
A paraganglioma characterized by the development of neuroendocrine tumors, usually in adulthood that has material_basis_in heterozygous mutation in the SDHAF2 gene.
Identifier: DOID:0061217
Synonyms: familial glomus tumors 2; Paragangliomas 2; PGL2; PPGL2
Parent terms: is a Hereditary Paraganglioma-Pheochromocytoma Syndromes
